HMX3 (H6 family homeobox 3)
Homo sapiens, ChEA3 tissue library, prostate

Content: genes co-expressed with the factor in samples of this tissue

Co-expressed genes (300):
POU2AF2, RGS21, HMX2, TUBB2B, HEPACAM2, PSD2, POU2F3, BMX, RGS13, IRAG2, CORO2B, NOXO1, OLIG1, IGHV5-78, PIK3R5, SPIB, GUCA1A, MATK, LIN28B, TRPM5, DAZ2, AVIL, GNG13, RP11-330H6.5, KCNB2,
ALKAL1, GNAT3, DRD5, DRD5P2, DRD5P1, DMRTB1, CNR1, TLX3, HLA-DPB2, ATP2A3, USP41P, KCNJ4, CH17-13I23.2, CNPY1, HTR3E, MYBPC2, AVPR2, MFNG, SH2D6, PRSS29P, APOBEC1, OLIG2, IL17RB, DGKI, LZTS1,
RCOR2, COL9A3, RBM38, DPYSL5, ALOX5, HCK, NKAIN1P1, RP11-529A4.12, BNIP5, CPB1, CNTN6, HOXC5, TSPAN12, ISM2, CHAT, RSPO4, H1-9P, UBE2QL1, FADS2B, PLA2G4A, DAZ1, RP11-118B18.3, NCF4, PDCL2, TAMALIN,
CRB3P1, DPYSL3, CCL25, SCN3A, ARHGAP4, GFI1B, NMU, BIK, MIR9-1HG, OGDHL, TTYH1, NRTN, RP11-546B8.6, CENPV, MYCN, CCNP, HOXC10, TUBA1A, KCNIP4, TMEM108, PDE2A, KCNH3, UCP2, OPCML, HOXA2,
USH1C, RAB33A, HOXA4, SMTNL2, PLCB2, SOX2, INSM1, ALPK3, NEUROG1, HOXC11, ACTG1P22, TMPRSS5, ARNT2, GRIK2, ARHGEF19, ZNF804A, UBTFL1, RP5-1187M17.10, OVOL3, RP11-345F18.1, RP11-540B6.2, CORO7, ASCL2, REC8, CLPSL2,
NUS1P2, SERPINF2, CRYBB1, INTS6L, CSK, LIMD2, OLFM3, TAGLN3, HSPA2, RP11-358N4.3, ST6GALNAC5, C6orf15, RBFOX1, PLEKHJ1, DNAI2, CBFA2T3, DIRAS2, TNFSF8, C7orf33, SULT4A1, YWHABP1, LANCL3, DCLK2, IGHVII-60-1, RP11-313C15.2,
DAZ4, CALHM1, OR13A1, ACTL8, DLL3, ESX1, SPSB4, TRIM53AP, WSCD1, VAV1, CERK, ABCB9, AC006539.2, KCNH2, GPC2, PIMREG, RP11-448K10.1, IGKV3D-7, KCNG2, LINGO1, MRPS35P3, RP11-540B6.3, CBLN1, LRRC56, HERC2P10,
PLEKHG7, CENPUP2, SLC18A3, CORO1A, HOXC4, VMA22, CTD-2545M3.6, KLHDC7A, CNIH2, ENO3, DGKZ, GOLGA7B, GAS7, IL33, PROX1, RP11-165D20.1, COXFA4L2, MACROH2A2, ACTG1P18, TLR9, SAP25, MT3, MORC1, HAUS1P3, PROM1,
CEACAM19, HOXA1, AGRP, APBA2, SPINDOC, PCBP4, CMAHP, RPL34P17, VWDE, ANO2, OLIG3, MSRB1P1, C16orf86, ME3, TAS1R3, RASSF6, CSF2RB, ALLC, CASP6, CARMIL3, RP9P, RP11-834C11.12, AB019438.66, ADAM1A, AP000349.1,
AP000349.2, OR7E83P, IMP4, B4GALNT4, AC018641.7, TMEM74B, FAT3, CLEC17A, TSPOAP1, HAP1, RP11-331N16.1, RGS14, ARMCX2, PTGS1, CXXC5, AKR1B1, HCN4, TMPRSS6, RP11-616M22.9, RP11-763B22.7, SYK, STAC3, TCP11X2, RP11-83M16.4, IGLV7-35,
CPSF4L, RP4-738P11.4, PAFAH1B3, RP11-364B14.3, RP11-481A20.8, GLP1R, SPHK2, PLPP2, GAB2, TMSB4XP8, GTF3C5, ARL9, STMN1, SALL2, NHLH2, HOXA3, TSPAN32, IGSF9, SNAI1, ZNF428, SOX8, PSMB8, PLD6, TFF3, KCNQ4,
PAK3, STK11IP, BUB3, RP11-326I11.1, ANXA1, ZFTA, LZTS2, ANKRD13B, TAS2R2, RP5-875O13.7, KLK12, RP1-302G2.5, AC104073.1, GNB3, SRL, CYP3A7, NAALADL1, LARGE2, LRRC10B, TGIF2, RAB11FIP4, MMP11, TSSC4, PRR15, RP11-616M22.10
